Set: MP:0004522 abnormal orientation of cochlear hair cell stereociliary bundles
Species: Mus musculus
Database: Enrichr library MGI Mammalian Phenotype 2017
Set type: genes associated with a phenotype

Genes (12):
- Ush1c (USH1 protein network component harmonin)
- Ush1g (USH1 protein network component sans)
- Fat4 (FAT atypical cadherin 4)
- Pcdh15 (protocadherin 15)
- Scrib (scribbled planar cell polarity)
- Jag2 (jagged 2)
- Dvl3 (dishevelled segment polarity protein 3)
- Vangl1 (VANGL planar cell polarity 1)
- Eya1 (EYA transcriptional coactivator and phosphatase 1)
- Dchs1 (dachsous cadherin related 1)
- Vangl2 (VANGL planar cell polarity 2)
- Myo7a (myosin VIIA)
